Organism: Candida albicans SC5314
Source: Gene Ontology annotations
Aspect: biological process
Evidence codes: IGI genetic interaction

Genes annotated directly (1):
- PFY1 (profilin): acts upstream of or within, IGI with SGD:S000005648 PMID:9234675

Further genes annotated to more specific terms (7):
CAALFM_C206770WA, ARP3, ARC35, ARC19, CAALFM_CR03520CA, COF1, BNI1

GO term: actin polymerization or depolymerization
Assembly or disassembly of actin filaments by the addition or removal of actin monomers from a filament.
Identifier: GO:0008154
Parent terms: is a actin filament organization
Child terms with annotated genes: actin filament polymerization (5); actin filament depolymerization (3)
